maturation of LSU-rRNA
Bos taurus, Gene Ontology annotations

Any process involved in the maturation of a precursor Large SubUnit (LSU) ribosomal RNA (rRNA) molecule into a mature LSU-rRNA molecule.

Identifier: GO:0000470
Parent terms: is a rRNA processing; part of ribosomal large subunit biogenesis
Child terms with annotated genes: maturation of LSU-rRNA from tricistronic rRNA transcript (SSU-rRNA, 5.8S rRNA, LSU-rRNA) (24)
Aspect: biological process
Evidence codes: IBA biological aspect of ancestor; IEA electronic annotation; ISS sequence or structural similarity

Genes annotated directly (2):
- DDX55 (DEAD-box helicase 55): involved in, IBA; IEA; ISS
- RPF2 (ribosome production factor 2 homolog): involved in, IEA

Genes annotated directly: involved in, IBA (5):
EIF6, NOP2, RPF1, RPL7A, TRMT112

Further genes annotated to more specific terms (23):
A0A3Q1LKR0, A0A3Q1LP69, BOP1, DDX18, DDX54, E1BFM3, E1BFX3, F1N7A3, FTSJ3, MAK16, NOL9, NSA2, PAK1IP1, PES1, RBM34, RPL35, RPL37, RPL7, RRP15, TSR2, URB1, WDR12, ZNHIT3
